# TG(18:1(9Z)/20:4(8Z,11Z,14Z,17Z)/20:3n6)

Organism: Homo sapiens
Source: Harmonizome dataset HMDB Metabolites of Enzymes
Set type: metabolite
Association: protein-metabolite associations by manual literature curation
Measurement: association by literature curation

Genes (34):
LPL, MOGAT3, CPT1B, SLC27A1, DGAT1, MOGAT1, LIPC, LIPG, MTTP, APOB, P4HB, CD36, PNLIPRP1, DGAT2, APOC3, PLB1, APOA5, MOGAT2, APOA4, PNLIPRP2, CETP, CES1, LIPF, CEL, PNPLA4,
APOA1, LIPE, PNLIP, CPT1A, LIPA, PNPLA3, MGLL, APOE, CPT2

Link: http://www.hmdb.ca/metabolites/HMDB50209
